amino acid transport complex
Rattus norvegicus, Gene Ontology annotations

A heteromeric protein complex consisting of a multi-transmembrane spanning subunit (the light chain) and a type II glycoprotein subunit (the heavy chain) that functions to transport amino acids across a plasma membrane.

Identifier: GO:1990184
Parent terms: is a plasma membrane protein complex
Aspect: cellular component
Evidence codes: IEA electronic annotation; ISO sequence orthology; ISS sequence or structural similarity

Genes annotated directly (2):
- Slc3a2 (solute carrier family 3 member 2): part of, ISO
- Slc7a5 (solute carrier family 7 member 5): part of, ISS; IEA; ISO
